phosphatidylinositol-5-phosphate binding
Arabidopsis thaliana, Gene Ontology annotations

Binding to phosphatidylinositol-5-phosphate, a derivative of phosphatidylinositol in which the inositol ring is phosphorylated at the 5' position.

Identifier: GO:0010314
Parent terms: is a anion binding; is a phosphatidylinositol phosphate binding
Aspect: molecular function
Evidence codes: IDA direct assay

Genes annotated directly (2):
- ATX1: enables, IDA PMID:16585509
- D6PK (D6 protein kinase): enables, IDA PMID:27251533
